spondylocarpotarsal synostosis syndrome
Homo sapiens, Alliance of Genome Resources disease annotations

A bone development disease that is characterized by postnatal progressive vertebral fusions frequently manifesting as block vertebrae, contributing to an undersized trunk and a disproportionate short stature, scoliosis, lordosis, carpal and tarsal synostosis, with club feet and a mild facial dysmorphism, and that has material basis in autosomal recessive inheritance of homozygous or compound heterozygous mutation in the filamin B (FLNB) gene on chromosome 3p14.3.

Identifier: DOID:0090116
Synonyms: congenital scoliosis with unilateral unsegmented bar; congenital synspondylism; SCT; SCT syndrome; spondylocarpotarsal syndrome; spondylocarpotarsal synostosis
Parent terms: is a autosomal recessive disease; is a scoliosis; is a synostosis; is a syndrome; is a Multiple Abnormalities
Evidence codes: IAGP association of genotype and phenotype; IEA electronic annotation

Associated genes (3):
- FLNB (filamin B): implicated via orthology, IEA based on Flnb (Mmu) | implicated, IAGP
- MYH6 (myosin heavy chain 6): implicated via orthology, IEA based on smyhc1 (Dre)
- MYH7 (myosin heavy chain 7): implicated via orthology, IEA based on smyhc1 (Dre)
